Organism: Mus musculus
Source: CellMarker 2.0
Tissue: Central nervous system
Condition: normal

Marker genes (1):
- Ttr (transthyretin): experiment (PMID 35051311)

Cell type: Schwann cell, Central nervous system
Cell Ontology: CL:0002573
Papers: A spatial and cellular distribution of rabies virus infection in the mouse brain revealed by fMOST and single-cell RNA sequencing. Clinical and translational medicine 2022 (PMID 35051311)
